# FABP5

Organism: Homo sapiens
Source: Harmonizome dataset NURSA Protein-Protein Interactions
Set type: interacting protein
Association: protein-protein associations by co-occurrence of proteins in complexes recovered using IP-MS
Measurement: protein complex by immuno-precipitation followed by mass spectrometry

fatty acid binding protein 5 (psoriasis-associated). This gene encodes the fatty acid binding protein found in epidermal cells, and was first identified as being upregulated in psoriasis tissue. Fatty acid binding proteins are a family of small, highly conserved, cytoplasmic proteins that bind long-chain fatty acids and other hydrophobic ligands. FABPs may play roles in fatty acid uptake, transport, and metabolism. Polymorphisms in this gene are associated with type 2 diabetes. The human genome contains many pseudogenes similar to this locus.[provided by RefSeq, Feb 2011] (NCBI Entrez Gene Database, 2171)

Genes (1):
CDSN

Link: http://www.ncbi.nlm.nih.gov/gene/2171
